DGIdb Drug Targets 2026
Organism: Homo sapiens
Source: Harmonizome
Sets of proteins targeted by drugs by data aggregation

D-PHENYLALANINE: HCAR3
  The D-enantiomer of phenylalanine. (Chemical Entities of Biological Interest Ontology, CHEBI_16998)
SODIUM SALICYLATE: NGB, CDKN1A, HSPA4, CSF2
  An organic molecular entity that has formula C7H5O3.Na. (Chemical Entities of Biological Interest Ontology, CHEBI_9180)
COMPOUND 51 [PMID: 19743866]: CFB
TROSPIUM CHLORIDE: CHRM2, CHRM3
RTI-118: NPSR1
RUCAPARIB CAMSYLATE: PARP3, PARP2, PARP1
ALEMTUZUMAB: CD52, CXCL12, TP53
MULTIKINASE INHIBITOR AEE788: EGFR, ERBB2, KDR
OXYPURINOL: XDH
METHOXY POLYETHYLENE GLYCOL-EPOETIN BETA: EPOR
5-OXO-ODE: OXER1
COMPOUND 31 [PMID: 29968758]: SUCNR1
BENZOCAINE: XK, SCN10A, CYP1A2
  A benzoate ester having 4-aminobenzoic acid as the acid component and ethanol as the alcohol component. A surface anaesthetic, it is used to suppress the gag reflex, and as a lubricant and topical anaesthetic on the larynx, mouth, nasal cavity, respiratory tract, oesophagus, rectum, urinary tract, and vagina. (Chemical Entities of Biological Interest Ontology, CHEBI_116735)
NALMEFENE HYDROCHLORIDE DIHYDRATE: OPRD1, OPRK1, OPRM1
LTB4: LTB4R2, LTB4R
COMPOUND 20 [PMID: 25091930]: PIN1
STIBOGLUCONATE: PTPN11
PENTAGASTRIN: CCKBR
SYN-BRP-LPA: LPAR1
NPY-(16-36) (PIG): NPY2R
COMPOUND 23 [PMID: 35816678]: RPS6KA4, RPS6KA5, PRKCD, ROCK2
ABBOTT 14C: GHSR
COMPOUND 17 [PMID: 36111834]: MYLK4, PIKFYVE
A-794278: GRM1
5-(6-CHLORO-2-HEXYL-1H-INDOL-1-YL)-5-OXO-VALERIC ACID: OXER1
PHENETHYL PHENYLCARBAMATE: TARDBP
T140: CXCR4
RTI-122: GPR88
PYRANTEL: CYP2D6
JH-VIII-49: CDK19, CDK8
